mmu-miR-409-3p
Mus musculus, DIANA-TarBase v9

Targets supported by HITS-CLIP (1):
Ccny

Targets supported by HITS-CLIP, sRNA-Seq (3):
- Dnmt1 (DNA methyltransferase 1)
- Plec (plectin)
- Ubtf (upstream binding transcription factor, RNA polymerase I)
